GO term: fumarate metabolic process
Species: Xenopus tropicalis
Database: Gene Ontology annotations
Description: The chemical reactions and pathways involving fumarate, the anion of trans-1,2-ethenedicarboxylic acid, the diastereoisomer of maleate. It is a key intermediate in metabolism and is formed in the TCA cycle from succinate and converted into malate.
Identifier: GO:0006106
Synonyms: fumarate metabolism
Parent terms: is a dicarboxylic acid metabolic process
Aspect: biological process
Evidence codes: IBA biological aspect of ancestor; IEA electronic annotation

Genes annotated directly (1):
- fh (fumarate hydratase): acts upstream of or within, IEA | involved in, IBA
